# PMC5349952-oncotarget-07-86766-s004.xlsx-Sheet1-DOWN-REGULATED PROBES

Organism: Homo sapiens
Source: Enrichr library Rummagene signatures
Set type: gene sets mined from supplementary tables of open-access papers
Resource: https://rummagene.com/

Labelled down (67):
ACOT7, ACTBL2, ACTN1, ADRA2C, ANXA6, BCL11A, C1QB, C4A, C4B, C4B_2, CADM1, CBX5, CCL2, CCNJL, CDH2, CLDN2, COL12A1, COL1A2, COL4A2, DAB2, DMD, DPYSL3, FDFT1, GLI3, H3C13,
H3C14, H3C15, H3C2, HMGA2, HSPG2, IGF2BP3, ITSN1, KCNMB4, KIF26B, LAMB1, LGALS1, LSS, LTB, LUM, MMP7, MVB12B, NAV2, NEURL1B, PHF19, PLA2G4A, PLAU, PLCE1, PLP2, PMEPA1, PRIM2,
RGL1, SAPCD2, SCFD2, SNTB2, SPINK5, STAU2, STOX2, SYK, SYNGR1, TPM1, TTC7B, UBASH3B, VIM, WNT7A, WNT7B, ZDHHC14, ZFPM1

Study: PMC5349952
